Organism: Rattus norvegicus
Source: Rat Genome Database disease ontology annotations
Evidence codes: ISO sequence orthology

Genes annotated directly (2):
- Mylk2 (myosin light chain kinase 2): ISO from ClinVar PMID:25741868
- Mypn (myopalladin): ISO from OMIM; ISO from ClinVar PMID:16199547

Disease: dilated cardiomyopathy 1KK
A dilated cardiomyopathy that has material basis in mutation in the MYPN gene on chromosome 10q21.
Identifier: DOID:0110445
Synonyms: CMD1KK
Parent terms: is a autosomal dominant disease; is a dilated cardiomyopathy
